Organism: Homo sapiens
Source: Rat Genome Database disease ontology annotations
Evidence codes: EXP inferred from experiment; IAGP association of genotype and phenotype; IDA direct assay; ISO sequence orthology

Genes annotated directly (2):
- CD40 (CD40 molecule): IAGP from ClinVar PMID:25741868
- CD40LG: EXP from CTD PMID:15611226; IAGP from ClinVar; IAGP from OMIM; 13 more | disease progression, ISO PMID:21841160

Further genes annotated to more specific terms (1):
IKBKG

Disease: CD40 ligand deficiency
A combined T cell and B cell immunodeficiency that is a X-linked immunodeficiency with hyperimmunoglobulin M (XHIM) affecting isotype switching and is caused by the absence of CD40 ligand which is normally expressed on activated CD4+ T cells. Individuals with this mutation are unable to switch from IgM to IgG, IgA and IgE.
Identifier: DOID:0060022
Synonyms: HIGM1; HIGM1 syndrome; HIGM1 syndromes; HIGMX-1; hyper-IgM immunodeficiency syndrome, type 1; Hyper IgM Syndrome 1
Parent terms: is a X-linked recessive disease; is a hyperimmunoglobulin syndrome; is a combined T cell and B cell immunodeficiency
Child terms with annotated genes: ectodermal dysplasia and immunodeficiency 1 (1)
